auditory neuropathy and optic atrophy
Homo sapiens, Alliance of Genome Resources disease annotations

A multiple mitochondrial dysfunctions syndrome characterized by bilateral auditory neuropathy and optic atrophy that has material basis in homozygous or compound heterozygous mutation in the FDXR gene on chromosome 17q25.

Identifier: DOID:0070735
Synonyms: ANOA; AUDITORY NEUROPATHY-OPTIC ATROPHY SYNDROME; FDXR-related condition; MMDS9A; multiple mitochondrial dysfunctions syndrome 9A
Parent terms: is a autosomal recessive disease; is a multiple mitochondrial dysfunctions syndrome; is a vestibulocochlear nerve disease; is a Auditory Neuropathy; is a Hereditary Optic Atrophies
Evidence codes: IAGP association of genotype and phenotype

Associated genes (1):
- FDXR (ferredoxin reductase): implicated, IAGP
